Set: LINC01548
Species: Homo sapiens
Database: Enrichr library lncHUB lncRNA Co-Expression
Set type: genes whose expression correlates most with the named gene across public RNA-seq samples
Resource: https://amp.pharm.mssm.edu/lnchub/

Genes (100):
- POU2AF2 (POU class 2 homeobox associating factor 2)
- OR10W1 (olfactory receptor family 10 subfamily W member 1)
- OR2B11 (olfactory receptor family 2 subfamily B member 11)
- ZSWIM1 (zinc finger SWIM-type containing 1)
- UBE2C (ubiquitin conjugating enzyme E2 C)
- OR2T27 (olfactory receptor family 2 subfamily T member 27)
- CDH12 (cadherin 12)
- C20orf173 (chromosome 20 open reading frame 173)
- MAMDC4 (MAM domain containing 4)
- OR2Z1 (olfactory receptor family 2 subfamily Z member 1)
- IL23R (interleukin 23 receptor)
- CABLES2 (Cdk5 and Abl enzyme substrate 2)
- SUN5 (Sad1 and UNC84 domain containing 5)
- ACTRT2 (actin related protein T2)
- VIL1 (villin 1)
- SPACA4 (sperm acrosome associated 4)
- CAMSAP3 (calmodulin regulated spectrin associated protein family member 3)
- OR5C1 (olfactory receptor family 5 subfamily C member 1)
- ALKAL1 (ALK and LTK ligand 1)
- C16orf78 (chromosome 16 open reading frame 78)
- WEE1 (WEE1 G2 checkpoint kinase)
- METTL21A (methyltransferase 21A, HSPA lysine)
- NOL4L (nucleolar protein 4 like)
- GATA5 (GATA binding protein 5)
- PROSER1 (proline and serine rich 1)
- CRHR2 (corticotropin releasing hormone receptor 2)
- TCP10L2 (t-complex 10 like 2 (pseudogene))
- OR1K1 (olfactory receptor family 1 subfamily K member 1)
- MYO7B (myosin VIIB)
- BNIP5 (BCL2 interacting protein 5)
- BMX (BMX non-receptor tyrosine kinase)
- ADTRP (androgen dependent TFPI regulating protein)
- HNF4A (hepatocyte nuclear factor 4 alpha)
- CCL20 (C-C motif chemokine ligand 20)
- CKAP2 (cytoskeleton associated protein 2)
- TCP10L3 (t-complex 10 like 3 (pseudogene))
- PSG9 (pregnancy specific beta-1-glycoprotein 9)
- DUSP21 (dual specificity phosphatase 21)
- PLAGL1 (PLAG1 like zinc finger 1)
- EFCAB8 (EF-hand calcium binding domain 8)
- RGS13 (regulator of G protein signaling 13)
- OR2M7 (olfactory receptor family 2 subfamily M member 7)
- PLAGL2 (PLAG1 like zinc finger 2)
- RGS21 (regulator of G protein signaling 21)
- CYP2W1 (cytochrome P450 family 2 subfamily W member 1)
- TEX44 (testis expressed 44)
- CNPY1 (canopy FGF signaling regulator 1)
- XKR7 (XK related 7)
- OR2F2 (olfactory receptor family 2 subfamily F member 2)
- MAVS (mitochondrial antiviral signaling protein)
- ANO9 (anoctamin 9)
- OR52B2 (olfactory receptor family 52 subfamily B member 2)
- SCT (secretin)
- POU2F3 (POU class 2 homeobox 3)
- OR2T3 (olfactory receptor family 2 subfamily T member 3)
- PRR30 (proline rich 30)
- CATSPER4 (cation channel sperm associated 4)
- IL22RA1 (interleukin 22 receptor subunit alpha 1)
- FOXA2 (forkhead box A2)
- OR10G3 (olfactory receptor family 10 subfamily G member 3)
- AVIL (advillin)
- CDC25B (cell division cycle 25B)
- HTR3C (5-hydroxytryptamine receptor 3C)
- NFILZ (NFIL3 like basic leucine zipper)
- OR6S1 (olfactory receptor family 6 subfamily S member 1)
- OR4C5 (olfactory receptor family 4 subfamily C member 5)
- IL13RA1 (interleukin 13 receptor subunit alpha 1)
- ARID3A (AT-rich interaction domain 3A)
- OR2T7 (olfactory receptor family 2 subfamily T member 7 (gene/pseudogene))
- C1orf141 (chromosome 1 open reading frame 141)
- GPR35 (G protein-coupled receptor 35)
- HTR3E (5-hydroxytryptamine receptor 3E)
- OR2T34 (olfactory receptor family 2 subfamily T member 34)
- PRXL2B (peroxiredoxin like 2B)
- TNFRSF25 (TNF receptor superfamily member 25)
- SH2D7 (SH2 domain containing 7)
- RFC3 (replication factor C subunit 3)
- CAPN10 (calpain 10)
- HMX2 (H6 family homeobox 2)
- ZNRF4 (zinc and ring finger 4)
- POFUT1 (protein O-fucosyltransferase 1)
- CDX2 (caudal type homeobox 2)
- CCT8L2 (chaperonin containing TCP1 subunit 8 like 2)
- OR1N2 (olfactory receptor family 1 subfamily N member 2)
- KRTAP5-5 (keratin associated protein 5-5)
- RNF224 (ring finger protein 224)
- ASCL2 (achaete-scute family bHLH transcription factor 2)
- MNX1 (motor neuron and pancreas homeobox 1)
- CENPB (centromere protein B)
- KIF2B (kinesin family member 2B)
- SH2D6 (SH2 domain containing 6)
- ADAM30 (ADAM metallopeptidase domain 30)
- ZNF831 (zinc finger protein 831)
- BPIFA3 (BPI fold containing family A member 3)
- OR6Y1 (olfactory receptor family 6 subfamily Y member 1)
- IRAG2 (inositol 1,4,5-triphosphate receptor associated 2)
- OR4D9 (olfactory receptor family 4 subfamily D member 9)
- BORA (BORA aurora kinase A activator)
- OR4D11 (olfactory receptor family 4 subfamily D member 11)
- PLEKHG6 (pleckstrin homology and RhoGEF domain containing G6)
